Transcription factor: ZBTB8B (zinc finger and BTB domain containing 8B)
Species: Homo sapiens
Database: ChEA3 tissue library, all tissues
Content: genes co-expressed with the factor in samples of this tissue

Co-expressed genes (300):
CA5A RPS6KA5 RP11-307A17.2 ZBTB8A TSLIG3C ZNF793 SAG ZNF556 MCF2L2 FAM221A SLC35E3 TCF23 ZNF891 AP4S1 ZNF506 ZNF26 C2orf81 CCDC122 MPV17L CHST12 HERC2P5 RP5-1000K24.2 C5AR2 WTIP C4orf36
ZNF713 HERC2P8 TRIM73 OPA3 NPFFR1 C15orf40 OLA1P3 USHBP1 DISP2 ZNF70 HCAR1 GEMIN6 MORN3 HNRNPA1P54 TMEM192 SHISA9 CTD-2521M24.4 ADAMTSL3 PCDHB1 HELB LRRC57 C2orf92 SLC9A4 CYSLTR1 HINFP
PKD1L2 CDKL5 WDPCP PEX26 ZNF8 CNR2 SLC25A16 PCDHA4 NEDD4 ZNF527 TRIM72 BCAS4 ZNF445 TSPAN10 PDE6A ZBTB25 CFAP97D1 XPNPEP3 GATD1 AC156455.2 OPRD1 GABPB2 RP11-286N22.8 METTL21A TMEM212
CATSPERG METTL2B PDZD7 OPHN1 TCEANC2 RP11-153M7.3 FTO ZKSCAN3 ASB3 MPLKIP USP8 OR7E94P KPNA5 ZNF383 AP1M1 HTN1 GTF2IRD2 ZNF665 ACBD7 ZNF716 TMEM213 CRX TMEM266 AC073065.3 KLHL33
CMB9-22P13.1 CCNB3P1 ZNF382 ZNF347 RILPL1 ZNF726 GNRHR2 KCNG4 AGO3 SLC27A5 PGBD4 RPAP2 NMNAT1 CRPPA MANSC1 CTC-281F24.3 INTU TTC7B CCDC30 ZNF283 XKR9 TOGARAM2 SH2D3A BTBD7P1 ORC4
NUGGC ZNF785 GRAMD4P3 RP11-15G8.1 OLA1P2 ZNF431 FRK SPIRE2 AP006285.1 AP006285.2 OR7D2 MGAT4C CFAP69 MIPOL1 ZNF774 FAM228B ATP1A4 YWHAQP5 P2RX5-TAX1BP3 UBXN2A FBXO48 L2HGDH LHFPL5 PPP5D1P AL354828.2
INO80C ODF2L SCAND2P DAPK2 RNFT2 ZNF99 XKR4 NEK5 RAD51D ASPA CYB5R5 RP11-2I17.1 RP11-111M22.2 ZC3H11D ZNF850 TLCD2 ZNF674 FAM241A KB-1980E6.2 SPRYD4 RP11-229P13.2 AC110926.4 TAF8 RPP14 ZNF835
CFAP54 SLC36A2 TCAF2 LINC02210 RP11-331G2.6 YIPF4 FOXL2NB GSTO2 RP11-586D19.1 CLN5 AC074019.2 RP11-153I24.5 IZUMO2 PAAF1 PRR19 ALG14 HAP1 NCMAP EFCAB11 LRCH3 ZNF791 ABCC9 FBXO27 MOGAT3 ATP10B
MYLK3 MORC4 KCNE4 KIR3DX1 CLN3 WHAMMP3 ORAI2 RASGRP3 REXO1L1P RP11-339B9.1 ZNF554 ACOT11 TBC1D8B MTFMT RP11-10O17.1 TMEM45A AC016712.1 TERB1 SCLY PCDHA9 FAM227A IGHVII-30-43 CCDC125 RP11-74M13.4 FAAP24
PDE4C CHST6 SHOX SEC14L6 CATSPER2 C6orf141 KIAA1328 CFAP92 DMAC2L ZDHHC24 TMEM116 FBXL20 RDH13 NOS1 RPLP0P2 C2CD3 STPG1 SPINK9 GPALPP1 AFMID NOPCHAP1 MRPS17P1 CACNA1D TBXA2R RP11-551L14.4
ASTN2 KCNJ5 LRRC36 ORC6 RP11-566K19.12 VWA5B1 KCNMB1 ADGRD2 MGC2752 DRC8 ZNF320 SPATA6L CSPG4P12 PDCD6IPP2 LRTOMT LRMDA RSPH3 RP11-804M7.1 RSKR TMEM68 CMC2 CRYBB2P1 SLC25A45 SBF2 SLC26A8
SLC14A2 ZNF829 SUZ12P1 FUT2 PSPN DOCK8-AS1 CFAP74 CEACAM22P DLEU1 SULT1B1 SCAI CEP43 ASB18 PTGES3L BNIP3P28 CNKSR3 EBPL TCTN1 NIFKP4 CATSPERB RP11-455G16.1 LRRC74B ZNF670-ZNF695 ARHGAP28 SFT2D2
